ZNF79 (zinc finger protein 79)
Homo sapiens, ChEA3 tissue library, muscle

Content: genes co-expressed with the factor in samples of this tissue

Co-expressed genes (300):
ZNF394, ZNF586, AMFR, ZNF879, ZNF805, ZNF132, KPNA6, ZNF438, ZNF747, KRT8P46, ZRANB1, ZNF790, ZNF566, ZNF133, AC018755.18, RELL1, RBM14-RBM4, RP11-1305N21.3, RCL1, H4C16, CCDC142, RYKP1, TPTE2P5, ZNF543, ZNF491,
ZNF658, ADAM21, GIGYF2, KRT18P7, ZNF398, COMMD3-BMI1, H1-12P, ZFAT, RBM15, LINC01347, ZNF565, ATG7, H2BP2, RP11-301M17.1, CLCP1, CATIP, RP11-252A24.2, RETREG3, ZNF17, SDHAP1, ZSCAN20, RP11-175B9.2, ZNF71, OR7E13P, ZNF839,
GSTA9P, PARG, RFESD, TTC33, INHCAP, DNAJC17, LRRC37A15P, ZXDA, AL109923.1, AL358852.1, TEFM, AC010522.1, ARK2N, ZNF671, TPPP2, ZC3H10, RP5-874C20.8, CCDC134, RP11-567M21.3, SAMD13, KRT18P4, PMS2P2, VN2R19P, MDM2, C8orf44-SGK3,
TTC23, P2RY12, RP11-834C11.7, IWS1, CCRL2, RP1-169K13.3, MARK3P3, AC006427.2, CLPB, LBX2, LONRF2P2, TRGV10, OR7E148P, RP11-589N15.1, LRRC37A3, NF2, RP11-347H15.2, ZNF420, RP5-1132H15.3, ZNF808, TMCC1P1, RP1-261G23.4, ELOA, HELQ, PCMTD1P7,
RETN, ZNF564, TRPM5, SLU7, RP11-511I11.1, INO80, SAMD8, RP11-342F17.2, RP11-1K3.1, DBP, ZNF181, EXOC5P1, CDC5L, PRSS57, DNAJB5P1, ARMC5, ARHGAP11B, ACOX1, AD000671.6, FAM185A, TANGO6, RP11-259P6.3, AC003002.4, DUSP19, ZNF417,
CR1L, USP31, HECTD1, RP5-875O13.7, DUSP10, GALK2, PMS2P3, CTD-2349B8.1, H2BC18, ZFP30, SYCP3, MAGIX, ZNF569, SFTPA1, F9, KDM8, CTD-2245F17.3, ADRB2, AC003002.6, MSGN1, EXOC8, PARGP1, BCL2L13, KIF27, RP11-1415C14.4,
AP004290.1, CRNKL1, RPS3P7, TULP4, AL513412.1, CSPG4P11, FLACC1, ZNF197, RP11-574F21.3, ZNF317, PHB1P12, MNAT1, PPP3CC, RP11-701H24.9, POU5F1P4, BANP, PLEKHM3, ZFYVE9, CARS2, KLHL35, RP11-318A15.7, RP11-647O20.1, CTD-3092A11.1, FBXW7, CTD-2666L21.2,
METTL15, TRIM32, CTD-2213F21.1, SDR16C5, MAP3K4, SLCO5A1, RP11-613M10.8, TEX56P, C9, SFXN5, STRN3, USF1, KCNJ2, ZSCAN23, C19orf44, USP32, ZNF510, FNIP1, FRMPD2B, TLK2, ZSCAN5A, XXBAC-BPG248L24.12, ZC3H12C, SFMBT1, ZNF573,
ADGRF3, AL135791.1, TSSK2, AMOTL1, HOXA10-HOXA9, FTCDNL1, CEP83, GYPB, ZNF778, TBC1D23, WDR7, C2CD4B, PIK3R4, SEPTIN7P3, CAPSL, KRABD2, ADAM20P1, STON2, ZNF227, HBZ, AC010646.3, ZNF44, PMS2P7, DNASE1L2, C14orf93,
IRF2, FASTKD4, THAP12P7, PPFIA1, ZNF484, CYB5D2, ZNF526, ZIC4, ZNF772, OTUD7B, ZNF2, NPM1P14, TBC1D14, ZBTB32, SNX18P1Y, RCC1L, RIMKLBP2, RAB28P5, H4C8, TTC36, TRIM13, CTD-3105H18.16, ASXL2, OR7M1P, VCPIP1,
NSFP1, ATG16L1, HMGN2P35, ELP3, RP11-100G15.12, STEEP1, AP4S1, FBXO38, RBAK-RBAKDN, ATP6V0A1, TIMM23B, FGGY, CDKAL1, WDR70, PAX3, CTD-2192J16.20, RP11-211G3.2, SEPTIN7P9, ZSCAN31, RSU1P3, LMO7DN, SYTL3, ZNF304, ZNF252P, SMAD1,
GUSBP4, LRRC30, AGAP14P, PRPF18, F11, UBR2, ZFX, ZNF407, AC130709.1, HPCA, RP11-506H20.2, CD80, GS1-114I9.3, RP11-57K17.1, DNAJB12, RP11-823P9.3, H2BC6, RRM2B, GPBP1L1, VENTXP6, MCCC1, ZNF433, AC004076.9, TANGO2, SF3A3P1
